Organism: Homo sapiens
Source: Harmonizome dataset GO Biological Process Annotations 2025
Set type: biological process
Association: gene-biological process associations from curated gene annotations
Measurement: association by literature curation

Genes (34):
ACTL6A ACTL6B ARID1A ARID1B ARID2 BCL7A BCL7B BCL7C BRD7 CDKN2B CHEK1 DAB2IP DPF1 DPF2 DPF3 DUX4 FOXO4 HLA-G PBRM1 PHF10 POTEF RHNO1 RRM1 RRM2B SMARCA2
SMARCA4 SMARCB1 SMARCC1 SMARCC2 SMARCD1 SMARCD2 SMARCD3 SMARCE1 SOX15

Gene list: regulation of G0 to G1 transition
A cell cycle process that modulates the rate or extent of the transition from the G0 quiescent state to the G1 phase. (Gene Ontology, GO_0070316)
Link: http://amigo.geneontology.org/amigo/term/GO:0070316
